Organism: Candida albicans SC5314
Source: Gene Ontology annotations
Aspect: molecular function
Evidence codes: IBA biological aspect of ancestor

Genes annotated directly (1):
- PNP1: enables, IBA

Further genes annotated to more specific terms (1):
MEU1

GO term: purine-nucleoside phosphorylase activity
Catalysis of the reaction: purine nucleoside + phosphate = purine + alpha-D-ribose 1-phosphate.
Identifier: GO:0004731
Parent terms: is a pentosyltransferase activity
Child terms with annotated genes: S-methyl-5-thioadenosine phosphorylase activity (1)
